# PMC8032975 F2

Organism: Homo sapiens
Source: Enrichr library PFOCR Pathways 2023
Set type: genes read from a pathway figure of a published paper
Resource: https://pfocr.wikipathways.org/

Genes (9):
APOC2, LPL, LCAT, APOA1, APOE, PLTP, CETP, MTTP, APOC3

Study: PMC8032975
